Methylosome
Homo sapiens, Enrichr library Jensen COMPARTMENTS

Set type: proteins located in a subcellular compartment
Resource: http://compartments.jensenlab.org/

Genes (11):
SNRPE, PRMT1, SNRPG, SNRPD1, SNRPF, ERH, CLNS1A, PRMT5, SNRPB, SNRPD3, SNRPD2
